ZHX3 (zinc fingers and homeoboxes 3)
Homo sapiens, ChEA3 tissue library, liver

Content: genes co-expressed with the factor in samples of this tissue

Co-expressed genes (300):
ACACB, TBC1D2B, PDE4DIP, CD99L2, CYP4F11, FAM168A, ZCCHC24, TTPAL, LIMD1, SNED1, CH17-472G23.4, H6PD, PPARA, KLHDC10, TEF, SETD7, APBA1, GFRA1, NNT, SLC16A2, AMFR, RALGAPA2, GNE, LONP2, MLYCD,
TK2, TNS2, ZNF275, SYNE3, AR, ADRA1A, STEAP3, HLCS, CYP2U1, AC005336.4, FAN1, NDUFS1, KCNB1, ABCC9, DENND11, RXRA, WBP1L, NFIC, ETNK2, ATOSA, POFUT1, SAP30L, AC010980.2, TRIM25, ZRANB1,
KCTD21, LRRC3, ZFP1, MOGAT2, HIPK2, STARD13, CAMKK2, AOX1, ACSM5, PCSK6, RP5-875O13.7, RAPH1, PAIP2B, CUX2, CYP4F3, CYP8B1, KLF13, TRIM66, KCND3, SH3PXD2A, MAOA, ASB13, LARGE1, SLC35D1, MTMR4,
GPAM, ACSL1, ITPRIPL2, FANCC, AP3S2, ZYG11B, TRABD2B, STX1B, ACOX1, PDP2, ABHD2, PER3, KIF1B, ABCC6, C1RL, MYORG, TAT, CLMN, LRIG1, CTIF, GPHN, ADGRA3, DHTKD1, F11, ANO1,
SARDH, RANBP10, PIK3R1, RP4-682C21.2, ANKFY1, VPS13D, IVD, LRP1, XDH, CGNL1, EHHADH, DAAM2, EPB41L5, AZGP1P2, NACC2, KIAA1671, FYCO1, KANK2, TSHZ1, VWA8, RNF185, NR1I2, KLF12, BCL2L13, PGM1,
LPA, GNAO1, HOMER2, TANGO6, ABCG8, PTEN, CPT2, GDF7, ABAT, NBPF26, SLC31A1, TENM2, RP4-631H13.6, MCCC1, DPYS, BACE1, PALM2AKAP2, NUDT16, SEPHS2, PHLPP1, SPG11, C6, DIP2C, USP31, ARSD,
POLR1HASP, SIK2, KDM4A, STARD5, ACO1, FAM47E, NR3C2, LIPG, HOGA1, SHPK, ACSM2A, CTDSP2, DCAF11, NUGGC, KLHDC7A, NFIX, SPECC1L, AKR1C8, ACSM2B, MAT1A, CAPN3, C1orf226, GANC, ART4, PEX1,
FAM186B, PSD3, ZKSCAN1, PLG, SLC25A34, SHMT1, EVI5, SEC14L2, SYNJ2BP, MOCOS, PDE3B, MCC, PTPRG, ALDH8A1, TPCN2, PLEKHM3, CDC14B, DGAT2, ABCB4, GTF2IP12, LMO7, AGPAT3, AASS, WDR7, GARNL3,
FARP2, PGPEP1, PNPO, HNRNPCP7, DEPDC5, F9, SEC14L4, FNDC3A, DBH, SCN8A, ADAMTS17, RPP14, AC138035.3, DMGDH, SOX5, KCNMA1, RNF217, EHBP1, PLGLB1, NEURL1B, RP11-400G3.5, TRANK1, WDTC1, IQSEC1, ITIH4,
CYP4F2, FNIP2, MTHFD1, PRKAG2, ABCA6, KLF15, CPN2, BHMT2, VXN, NTN1, MCCC2, CPEB2, FOXN3, MYLK, XPNPEP3, VPS52, CICP14, PTPRK, SORBS2, APOL6, ZFYVE1, PPP1R3B, ENTPD5, GXYLT1P6, C4A,
ABLIM3, TPRG1, AKR1C5P, SS18L1, MBL1P, RIPK1, MAVS, CYP4A11, STIMATE, OR10J6P, IL9RP3, GOLGA8N, DHX58, SLC41A2, ZBED1, SLC47A1, LINC01347, SLC38A3, UBR3, RP11-815J4.6, OGDHL, GGCX, MICAL3, SARM1, CH17-385C13.2,
SORBS1, EEF2K, NUDT3, CYP4A22, DPYD, CES3, BAAT, GRIFIN, FRRS1, PEX6, FAM13A, ZZEF1, ALDH1L1, CDK14, RNASE13, PSD4, SLC6A1, SLC46A3, HSD17B4, ABCB11, PTPN3, RP11-125O5.2, ZNF680, FP325317.1, TEX261
